NONHSAG001562
Homo sapiens, miEAA, NPInter mature

microRNAs (10):
hsa-miR-138-2-3p hsa-miR-23c hsa-miR-29a-5p hsa-miR-29b-2-5p hsa-miR-3529-5p hsa-miR-374a-3p hsa-miR-374b-3p hsa-miR-410-3p hsa-miR-670-5p hsa-miR-6835-3p
